# DNA-binding transcription repressor activity, RNA polymerase II-specific

Organism: Sus scrofa
Source: Gene Ontology annotations
Aspect: molecular function
Evidence codes: IBA biological aspect of ancestor; IEA electronic annotation; ISS sequence or structural similarity

A DNA-binding transcription factor activity that represses or decreases the transcription of specific gene sets transcribed by RNA polymerase II.

Genes annotated directly (3):
- E2F6 (E2F transcription factor 6): contributes to, IEA | enables, IEA
- F1RTW1: enables, ISS; IBA; IEA
- MXD3 (MAX dimerization protein 3): contributes to, IEA

Genes annotated directly: enables, IBA (46):
A0A286ZU60, A0A5G2QHX7, A0A5G2R160, A0A5G2R220, A0A5G2RD63, A0A5G2RK01, A0A8W4F752, A0A8W4FA24, A0A8W4FH67, A0A8W4FKA7, A0A8W4FMG0, F1RWE6, FOXP2, FOXP3, FOXP4, HIC2, I3LTP2, INSM2, LOC100521785, LOC110261334, PATZ1, PLAGL1, TGIF2, ZBTB10, ZBTB12,
ZBTB17, ZBTB20, ZBTB26, ZBTB33, ZBTB34, ZBTB37, ZBTB39, ZBTB45, ZBTB49, ZBTB6, ZC3H4, ZC3H6, ZFP82, ZNF12, ZNF212, ZNF22, ZNF32, ZNF398, ZNF41, ZNF510, ZNF8

Genes annotated directly: enables, IEA (172):
ARX ASCL1 ASCL2 ASCL4 ASCL5 ATF3 BACH1 BACH2 BATF3 BCL11A BHLHE40 BHLHE41 CC2D1A CC2D1B CDX2 CREB3L1 CUX2 DACH1 DEAF1 DLX4 DMBX1 E2F7 E2F8 EN1 ERF
ESRRA ETS2 ETV3 ETV6 ETV7 FERD3L FEZF1 FEZF2 FOXD3 FOXK1 FOXK2 FOXO3 FOXQ1 FOXR1 FOXS1 GATA3 GFI1 GLIS1 GLIS2 GSC GTF2IRD1 GZF1 HAND1 HELT HES1
HES5 HES6 HEY1 HEY2 HEYL HHEX HIC1 HINFP HIVEP1 HMX1 HOXA2 HOXB13 HOXB8 HOXD9 HSF1 IKZF5 IRF3 IRX1 IRX2 IRX3 ISX JDP2 JUN KLF16 MAFK
MLXIPL MNT MSC MSX1 MXD1 MYC MYPOP MZF1 NACC2 NANOG NEUROG3 NFATC2 NFATC3 NFATC4 NFE2L3 NFIL3 NFKB1 NFX1 NKX3-2 NKX6-2 NKX6-3 NR1D1 NR1D2 NR2C1 NR2E1
NR2F1 NR2F2 NR2F6 NR3C1 OTP OVOL1 OVOL2 PAX4 POU4F1 POU4F2 POU6F1 PRDM1 PRDM12 PRDM16 PRDM2 PRDM5 PROX1 PROX2 PURA PURB RELA SAMD7 SATB1 SCRT1 SKI
SKIL SMAD5 SNAI2 SNAI3 SOX30 SP5 SREBF2 TBX21 TCF21 TCF3 TCF7L2 TCFL5 TFAP2C TFEC THAP1 THAP11 VAX1 VAX2 VSX2 ZBED6 ZBTB16 ZBTB18 ZBTB21 ZBTB7A ZBTB8A
ZEB1 ZFHX3 ZFP92 ZNF140 ZNF148 ZNF175 ZNF202 ZNF217 ZNF219 ZNF227 ZNF239 ZNF263 ZNF281 ZNF512B ZNF536 ZNF652 ZNF668 ZNF692 ZNF750 ZNF76 ZNF800 ZNF892

Genes annotated directly: enables, IBA; IEA (16):
- ZBTB14 (zinc finger and BTB domain containing 14)
- ZBED2 (zinc finger BED-type containing 2)
- TGIF1 (TGFB induced factor homeobox 1)
- PPARD (peroxisome proliferator activated receptor delta)
- ZBTB46 (zinc finger and BTB domain containing 46)
- KCNIP3 (potassium voltage-gated channel interacting protein 3)
- ZBTB32 (zinc finger and BTB domain containing 32)
- ZC3H8 (zinc finger CCCH-type containing 8)
- ZGPAT (zinc finger CCCH-type and G-patch domain containing)
- PPARA (peroxisome proliferator activated receptor alpha)
- ZBTB2 (zinc finger and BTB domain containing 2)
- AEBP1 (AE binding protein 1)
- INSM1 (INSM transcriptional repressor 1)
- ZBTB5 (zinc finger and BTB domain containing 5)
- SNAI1 (snail family transcriptional repressor 1)
- HESX1 (HESX homeobox 1)

Identifier: GO:0001227
Synonyms: RNA polymerase II transcription regulatory region sequence-specific DNA binding transcription factor activity involved in negative regulation of transcription; transcriptional repressor activity, RNA polymerase II transcription regulatory region sequence-specific DNA binding
Parent terms: is a DNA-binding transcription factor activity, RNA polymerase II-specific; is a DNA-binding transcription repressor activity
